Organism: Homo sapiens
Source: GenCC gene-disease validity submissions

Genes (1):
- PRRT2 (proline rich transmembrane protein 2): definitive (autosomal dominant, Ambry Genetics); strong (autosomal dominant, PanelApp Australia) PMID:25595153 PMID:27423591; strong (autosomal recessive, PanelApp Australia) PMID:25595153 PMID:27423591

Disease: PRRT2-associated paroxysmal movement disorder
Identifier: MONDO:0100556
